microRNA set: STK33
Species: Homo sapiens
Database: miEAA, miRTarBase mature

microRNAs (5):
- hsa-miR-103a-3p
- hsa-miR-10b-5p
- hsa-miR-16-5p
- hsa-miR-183-5p
- hsa-miR-877-3p
